Organism: Homo sapiens
Source: Harmonizome dataset DisGeNET Gene-Disease Associations
Set type: disease
Association: gene-disease associations curated from genetic association studies
Measurement: genetic association by data aggregation from genome-wide association and other genetic association studies

Genes (8):
CD274 CXCL10 GPT HLA-A IFNG IFNL1 IFNL3 USP18

Set: Acute Hepatitis C
Link: https://www.disgenet.org/browser/0/1/0/C0400914
